Kinase: PAK2 (p21 (RAC1) activated kinase 2)
Species: Homo sapiens
Database: KEA3, STRING.bind library
Content: physical partners from STRING

Interacting proteins (107):
- A1BG-AS1 (A1BG antisense RNA 1)
- ACTA1 (actin alpha 1, skeletal muscle)
- AGRN (agrin)
- ARHGAP10 (Rho GTPase activating protein 10)
- ARHGEF37 (Rho guanine nucleotide exchange factor 37)
- ARHGEF38 (Rho guanine nucleotide exchange factor 38)
- ARHGEF4 (Rho guanine nucleotide exchange factor 4)
- ARHGEF6 (Rac/Cdc42 guanine nucleotide exchange factor 6)
- ARHGEF7 (Rho guanine nucleotide exchange factor 7)
- ARHGEF9 (Cdc42 guanine nucleotide exchange factor 9)
- BUB1B-PAK6 (BUB1B-PAK6 readthrough)
- CAMKK1 (calcium/calmodulin dependent protein kinase kinase 1)
- CAMKK2 (calcium/calmodulin dependent protein kinase kinase 2)
- CDC42 (cell division cycle 42)
- CHRM1 (cholinergic receptor muscarinic 1)
- CHRNA1 (cholinergic receptor nicotinic alpha 1 subunit)
- CTTN (cortactin)
- DAG1 (dystroglycan 1)
- DMD (dystrophin)
- DNMBP (dynamin binding protein)
- DSCAM (DS cell adhesion molecule)
- DSCAML1 (DS cell adhesion molecule like 1)
- DVL1 (dishevelled segment polarity protein 1)
- EFNB1 (ephrin B1)
- EFNB2 (ephrin B2)
- EFNB3 (ephrin B3)
- EPHA3 (EPH receptor A3)
- EPHA4 (EPH receptor A4)
- EPHA5 (EPH receptor A5)
- EPHA7 (EPH receptor A7)
- EPHB1 (EPH receptor B1)
- EPHB2 (EPH receptor B2)
- EPHB3 (EPH receptor B3)
- EPHB4 (EPH receptor B4)
- EPHB6 (EPH receptor B6)
- FER (FER tyrosine kinase)
- FES (FES proto-oncogene, tyrosine kinase)
- FLNA (filamin A)
- FLNB (filamin B)
- FLNC (filamin C)
- FRK (fyn related Src family tyrosine kinase)
- FYN (FYN proto-oncogene, Src family tyrosine kinase)
- GIT1 (GIT ArfGAP 1)
- GIT2 (GIT ArfGAP 2)
- GRAP2 (GRB2 related adaptor protein 2)
- HTT (huntingtin)
- ITGA1 (integrin subunit alpha 1)
- ITGB1 (integrin subunit beta 1)
- KDR (kinase insert domain receptor)
- LAMA1 (laminin subunit alpha 1)
- LAMA2 (laminin subunit alpha 2)
- LAMA3 (laminin subunit alpha 3)
- LAMA4 (laminin subunit alpha 4)
- LAMA5 (laminin subunit alpha 5)
- LAMB1 (laminin subunit beta 1)
- LAMB2 (laminin subunit beta 2)
- LAMB3 (laminin subunit beta 3)
- LAMC1 (laminin subunit gamma 1)
- LAMC2 (laminin subunit gamma 2)
- LAMC3 (laminin subunit gamma 3)
- LCP2 (lymphocyte cytosolic protein 2)
- MET (MET proto-oncogene, receptor tyrosine kinase)
- MST1R (macrophage stimulating 1 receptor)
- MUSK (muscle associated receptor tyrosine kinase)
- NCF1 (neutrophil cytosolic factor 1)
- NCF4 (neutrophil cytosolic factor 4)
- NCK1 (NCK adaptor protein 1)
- NCK2 (NCK adaptor protein 2)
- NRP1 (neuropilin 1)
- PAK1 (p21 (RAC1) activated kinase 1)
- PAK3 (p21 (RAC1) activated kinase 3)
- PAK4 (p21 (RAC1) activated kinase 4)
- PAK5 (p21 (RAC1) activated kinase 5)
- PLCG1 (phospholipase C gamma 1)
- PLCG2 (phospholipase C gamma 2)
- PLXNA1 (plexin A1)
- PLXNA2 (plexin A2)
- PLXNA3 (plexin A3)
- PLXNA4 (plexin A4)
- PLXNB3 (plexin B3)
- PREX1 (phosphatidylinositol-3,4,5-trisphosphate dependent Rac exchange factor 1)
- PREX2 (phosphatidylinositol-3,4,5-trisphosphate dependent Rac exchange factor 2)
- PRMT5 (protein arginine methyltransferase 5)
- PTK2 (protein tyrosine kinase 2)
- PXN (paxillin)
- RAC1 (Rac family small GTPase 1)
- RAC2 (Rac family small GTPase 2)
- RAC3 (Rac family small GTPase 3)
- RAPSN (receptor associated protein of the synapse)
- ROBO1 (roundabout guidance receptor 1)
- ROBO2 (roundabout guidance receptor 2)
- ROBO3 (roundabout guidance receptor 3)
- S100B (S100 calcium binding protein B)
- SEMA3A (semaphorin 3A)
- SLIT2 (slit guidance ligand 2)
- SOS1 (SOS Ras/Rac guanine nucleotide exchange factor 1)
- SOS2 (SOS Ras/Rho guanine nucleotide exchange factor 2)
- SPATA13 (spermatogenesis associated 13)
- SRC (SRC proto-oncogene, non-receptor tyrosine kinase)
- TIAM1 (TIAM Rac1 associated GEF 1)
- TIAM2 (TIAM Rac1 associated GEF 2)
- UTRN (utrophin)
- VAV1 (vav guanine nucleotide exchange factor 1)
- VAV2 (vav guanine nucleotide exchange factor 2)
- VAV3 (vav guanine nucleotide exchange factor 3)
- VEGFA (vascular endothelial growth factor A)
- YES1 (YES proto-oncogene 1, Src family tyrosine kinase)
